Organism: Homo sapiens
Source: Enrichr library DisGeNET
Set type: genes associated with a disease
Resource: https://www.disgenet.org

Genes (60):
- ABCB6 (ATP binding cassette subfamily B member 6 (LAN blood group))
- ADAM17 (ADAM metallopeptidase domain 17)
- APOC1 (apolipoprotein C1)
- AQP3 (aquaporin 3 (Gill blood group))
- AREG (amphiregulin)
- CCL20 (C-C motif chemokine ligand 20)
- CCND1 (cyclin D1)
- CCR6 (C-C motif chemokine receptor 6)
- CD34 (CD34 molecule)
- CD44 (CD44 molecule (IN blood group))
- CDK4 (cyclin dependent kinase 4)
- CYP26A1 (cytochrome P450 family 26 subfamily A member 1)
- DSC3 (desmocollin 3)
- E2F1 (E2F transcription factor 1)
- EGF (epidermal growth factor)
- EGFR (epidermal growth factor receptor)
- HBEGF (heparin binding EGF like growth factor)
- HIF1A (hypoxia inducible factor 1 subunit alpha)
- IGF1 (insulin like growth factor 1)
- IGF1R (insulin like growth factor 1 receptor)
- IL10 (interleukin 10)
- IL17A (interleukin 17A)
- IL17B (interleukin 17B)
- IL17D (interleukin 17D)
- IL1A (interleukin 1 alpha)
- IL1B (interleukin 1 beta)
- IL20 (interleukin 20)
- IL20RB (interleukin 20 receptor subunit beta)
- IL21 (interleukin 21)
- IL22 (interleukin 22)
- IL23A (interleukin 23 subunit alpha)
- IL24 (interleukin 24)
- IL6 (interleukin 6)
- IL9 (interleukin 9)
- ITGA6 (integrin subunit alpha 6)
- LIG1 (DNA ligase 1)
- LRIG1 (leucine rich repeats and immunoglobulin like domains 1)
- MIR31 (microRNA 31)
- MMP10 (matrix metallopeptidase 10)
- MMP9 (matrix metallopeptidase 9)
- NFKB1 (nuclear factor kappa B subunit 1)
- NGFR (nerve growth factor receptor)
- PCNA (proliferating cell nuclear antigen)
- PI3 (peptidase inhibitor 3)
- PLA2G1B (phospholipase A2 group IB)
- PLA2G2A (phospholipase A2 group IIA)
- PLA2G6 (phospholipase A2 group VI)
- PSME3 (proteasome activator subunit 3)
- PTPRC (protein tyrosine phosphatase receptor type C)
- S100A8 (S100 calcium binding protein A8)
- SFRP4 (secreted frizzled related protein 4)
- SLC2A1 (solute carrier family 2 member 1)
- STAT3 (signal transducer and activator of transcription 3)
- TAT (tyrosine aminotransferase)
- TGFA (transforming growth factor alpha)
- TGFB1 (transforming growth factor beta 1)
- TIMP1 (TIMP metallopeptidase inhibitor 1)
- TNF (tumor necrosis factor)
- TYK2 (tyrosine kinase 2)
- VIM (vimentin)

Set: Epithelial hyperplasia of skin
